Schistosoma mansoni: curated Gene Ontology annotations
Source: UniProt-GOA
Evidence codes: EXP inferred from experiment; IC inferred by curator; IDA direct assay; IEP expression pattern; IMP mutant phenotype; IPI physical interaction; ISS sequence or structural similarity; NAS non-traceable author statement; TAS traceable author statement

ADP binding (molecular function, GO:0043531)
- Smp_092750 (Nucleoside diphosphate kinase): enables, IDA PMID:31103556

AMP binding (molecular function, GO:0016208)
- Smp_061940 (Adenylate kinase 2): enables, ISS
- Smp_071390 (Adenylate kinase 1): enables, IC PMID:22841753

AMP kinase activity (molecular function, GO:0004017)
- Smp_061940: enables, IDA PMID:22841753
- P25824 (Adenylate kinase): enables, ISS
- Smp_071390: enables, IDA PMID:22841753

ATP binding (molecular function, GO:0005524)
- Smp_092750: enables, ISS
- Smp_061940: enables, ISS
- PGK (Phosphoglycerate kinase): enables, ISS
- Smp_071390: enables, IC PMID:22841753

ATP hydrolysis activity (molecular function, GO:0016887)
- P53471 (Actin-2): enables, ISS
- P53470 (Actin-1): enables, ISS

GDP binding (molecular function, GO:0019003)
- SEPT10 (Septin-10): enables, IDA PMID:24464615

GTP binding (molecular function, GO:0005525)
- SEPT10: enables, IDA PMID:24464615

GTPase activity (molecular function, GO:0003924)
- SEPT10: NOT enables, IDA PMID:24464615

N6-(1,2-dicarboxyethyl)AMP AMP-lyase (fumarate-forming) activity (molecular function, GO:0004018)
- ASL (Adenylosuccinate lyase): enables, EXP PMID:28347672

S-adenosyl-L-methionine binding (molecular function, GO:1904047)
- CARM1 (Probable histone-arginine methyltransferase CARM1): enables, ISS

arginase activity (molecular function, GO:0004053)
- Q6WVP6 (Arginase): enables, IDA PMID:25007099; enables, IDA PMID:18723022

beta-alanyl amine synthase activity (molecular function, GO:0003833)
- NRPS (Beta-alanyl-bioamine nonribosomal peptide synthetase): enables, IDA PMID:35385687

calcium ion binding (molecular function, GO:0005509)
- Smp_074150 (Annexin B22): enables, IDA PMID:24428567

calcium-dependent phospholipid binding (molecular function, GO:0005544)
- Smp_074150: enables, IDA PMID:24428567

dihydrofolate reductase activity (molecular function, GO:0004146)
- DHFR (Dihydrofolate reductase): enables, IDA PMID:28288799

fructokinase activity (molecular function, GO:0008865)
- Q26609 (Hexokinase): enables, ISS

fumarate hydratase activity (molecular function, GO:0004333)
- Smp_158240 (Fumarate hydratase): enables, IDA PMID:33549669

glucokinase activity (molecular function, GO:0004340)
- Q26609: enables, ISS

hexokinase activity (molecular function, GO:0004396)
- Q26609: enables, ISS

histone methyltransferase activity (molecular function, GO:0042054)
- CARM1: enables, ISS

identical protein binding (molecular function, GO:0042802)
- Smp_074150: enables, IPI with UniProtKB:C4QH88 PMID:24428567; enables, IDA PMID:24428567
- Smp_092750: enables, IDA PMID:31103556
- SEPT10: enables, IDA PMID:27687162; enables, IDA PMID:24464615
- G4V6B9 (Triosephosphate isomerase): enables, IPI with UniProtKB:G4V6B9 PMID:24070897
- UPPB (Inactive uridine phosphorylase B): enables, IPI with UniProtKB:G4VGH9 PMID:26898674
- UPPA (Uridine phosphorylase A): enables, IPI with UniProtKB:G4VGI0 PMID:26898674
- TPx-1 (Thioredoxin peroxidase): enables, IPI with UniProtKB:O97161 PMID:22405002
- ASL: enables, IDA PMID:28347672

magnesium ion binding (molecular function, GO:0000287)
- SEPT10: enables, IDA PMID:24464615

mannokinase activity (molecular function, GO:0019158)
- Q26609: enables, ISS

nucleoside diphosphate kinase activity (molecular function, GO:0004550)
- Smp_092750: enables, IDA PMID:31103556

phosphoglycerate kinase activity (molecular function, GO:0004618)
- PGK: enables, IDA PMID:7477104

phosphoglycerate mutase activity (molecular function, GO:0004619)
- Smp_096760 (2,3-bisphosphoglycerate-dependent phosphoglycerate mutase): enables, IDA PMID:36083036

protein binding (molecular function, GO:0005515)
- M1GUG5 (MEG-14): enables, IPI with UniProtKB:P06702 PMID:27639541; enables, IPI with UniProtKB:P06702, UniProtKB:Q6P1N0 PMID:27639541

protein heterodimerization activity (molecular function, GO:0046982)
- SEPT10: enables, IDA PMID:27687162

protein homodimerization activity (molecular function, GO:0042803)
- Smp_074150: enables, IDA PMID:24428567
- SEPT10: enables, IDA PMID:27687162; enables, IDA PMID:24464615

protein-arginine omega-N asymmetric methyltransferase activity (molecular function, GO:0035242)
- CARM1: enables, ISS

uridine phosphorylase activity (molecular function, GO:0004850)
- UPPB: NOT enables, IDA PMID:26898674
- UPPA: enables, IDA PMID:26898674

cytoplasm (cellular component, GO:0005737)
- Smp_061940: located in, ISS
- P25824: located in, ISS
- Q26571 (Eukaryotic translation initiation factor 5A): located in, ISS
- Smp_071390: located in, ISS; is active in, ISS
- CARM1: located in, ISS
- SRP72 (Signal recognition particle subunit SRP72): located in, ISS

cytosol (cellular component, GO:0005829)
- Smp_061940: located in, ISS
- Smp_158240: located in, ISS

endoplasmic reticulum (cellular component, GO:0005783)
- SRP72: located in, ISS

extracellular exosome (cellular component, GO:0070062)
- Smp_074150: located in, ISS

host cell (cellular component, GO:0043657)
- Smp_074150: located in, ISS

membrane (cellular component, GO:0016020)
- Smp_074150: located in, IDA PMID:24428567

mitochondrial inner membrane (cellular component, GO:0005743)
- O01374 (Cytochrome b-c1 complex subunit 7): located in, ISS

nucleus (cellular component, GO:0005634)
- gli1 (Zinc finger protein GLI1): located in, ISS
- CARM1: located in, ISS

plasma membrane (cellular component, GO:0005886)
- TOR (Tetraspanning orphan receptor): located in, EXP PMID:19281639; located in, EXP PMID:10366712

septin complex (cellular component, GO:0031105)
- SEPT10: part of, ISS

vesicle (cellular component, GO:0031982)
- SEPT10: located in, IDA PMID:27687162

ADP biosynthetic process (biological process, GO:0006172)
- Smp_061940: involved in, IDA PMID:22841753
- Smp_071390: involved in, IDA PMID:22841753

AMP biosynthetic process (biological process, GO:0006167)
- ASL: involved in, IDA PMID:28347672

AMP phosphorylation (biological process, GO:0006756)
- Smp_061940: involved in, IDA PMID:22841753
- Smp_071390: involved in, IDA PMID:22841753

AMP salvage (biological process, GO:0044209)
- ASL: involved in, IDA PMID:28347672

GTP biosynthetic process (biological process, GO:0006183)
- Smp_092750: involved in, IDA PMID:31103556

L-arginine catabolic process (biological process, GO:0006527)
- Q6WVP6: involved in, IDA PMID:25007099; involved in, IDA PMID:18723022

S-adenosylmethionine metabolic process (biological process, GO:0046500)
- CARM1: involved in, ISS

adenine metabolic process (biological process, GO:0046083)
- Smp_061940: involved in, ISS
- Smp_071390: involved in, ISS

amino acid adenylylation by nonribosomal peptide synthase (biological process, GO:0043042)
- NRPS: involved in, IDA PMID:35385687

arginine metabolic process (biological process, GO:0006525)
- Smp_158240: involved in, ISS

biological process involved in interaction with host (biological process, GO:0051701)
- Q6WVP6: involved in, IEP PMID:18723022; involved in, IEP PMID:25007099

canonical glycolysis (biological process, GO:0061621)
- Smp_096760: involved in, IEP PMID:36083036

chromatin remodeling (biological process, GO:0006338)
- CARM1: involved in, ISS

deoxyribonucleoside triphosphate biosynthetic process (biological process, GO:0009202)
- Smp_092750: involved in, ISS

female gamete generation (biological process, GO:0007292)
- Smp_074150: involved in, ISS

female genitalia development (biological process, GO:0030540)
- NRPS: involved in, IMP PMID:35385687

fumarate metabolic process (biological process, GO:0006106)
- Smp_158240: involved in, IDA PMID:33549669
- ASL: involved in, IDA PMID:28347672

glycolytic process (biological process, GO:0006096)
- PGK: involved in, NAS PMID:7477104

malate metabolic process (biological process, GO:0006108)
- Smp_158240: involved in, IDA PMID:33549669

membrane fusion (biological process, GO:0061025)
- Smp_074150: involved in, IC PMID:24428567

positive regulation of DNA-templated transcription (biological process, GO:0045893)
- gli1: involved in, IMP PMID:35385687

protein hexamerization (biological process, GO:0034214)
- Smp_092750: involved in, IDA PMID:31103556

protein homooligomerization (biological process, GO:0051260)
- SEPT10: involved in, IDA PMID:27687162

protein homotetramerization (biological process, GO:0051289)
- Smp_158240: involved in, IDA PMID:33549669

protein tetramerization (biological process, GO:0051262)
- ASL: involved in, IDA PMID:28347672

purine nucleotide salvage (biological process, GO:0032261)
- Smp_092750: involved in, IDA PMID:31103556; involved in, TAS PMID:33072110
- ASL: involved in, IDA PMID:28347672; involved in, TAS PMID:12392914; involved in, TAS PMID:33072110

regulation of DNA-templated transcription (biological process, GO:0006355)
- CARM1: involved in, ISS

reproductive structure development (biological process, GO:0048608)
- CARM1: involved in, IMP PMID:36910171

symbiont-mediated activation of host plasminogen (biological process, GO:0044542)
- Smp_096760: involved in, IDA PMID:36083036

symbiont-mediated detoxification of host-generated reactive oxygen species (biological process, GO:0141082)
- P16026 (Extracellular superoxide dismutase [Cu-Zn]): involved in, EXP PMID:15463102

tetrahydrofolate biosynthetic process (biological process, GO:0046654)
- DHFR: involved in, IDA PMID:28288799

urea cycle (biological process, GO:0000050)
- Smp_158240: involved in, ISS

uridine catabolic process (biological process, GO:0006218)
- UPPB: NOT involved in, IDA PMID:26898674
- UPPA: involved in, IDA PMID:26898674
